# L-threonine biosynthetic process

Organism: Mus musculus
Source: Gene Ontology annotations
Aspect: biological process
Evidence codes: IDA direct assay

The chemical reactions and pathways resulting in the formation of L-threonine (2-amino-3-hydroxybutyric acid), a polar, uncharged, essential amino acid found in peptide linkage in proteins.

Shown not to apply (1):
- Thnsl2 (threonine synthase-like 2 (bacterial)): acts upstream of or within, IDA PMID:17034760

Identifier: GO:0009088
Synonyms: threonine anabolism; threonine biosynthesis; threonine formation; threonine synthesis
Parent terms: is a L-threonine metabolic process; is a aspartate family amino acid biosynthetic process
